GO term: cAMP metabolic process
Species: Canis lupus familiaris
Database: Gene Ontology annotations
Description: The chemical reactions and pathways involving the nucleotide cAMP (cyclic AMP, adenosine 3',5'-cyclophosphate).
Identifier: GO:0046058
Synonyms: 3',5' cAMP metabolic process; 3',5' cAMP metabolism; 3',5'-cAMP metabolic process; 3',5'-cAMP metabolism; adenosine 3',5'-cyclophosphate metabolic process; adenosine 3',5'-cyclophosphate metabolism
Parent terms: is a purine ribonucleotide metabolic process; is a cyclic purine nucleotide metabolic process
Child terms with annotated genes: cAMP biosynthetic process (10); cAMP catabolic process (6)
Aspect: biological process
Evidence codes: IEA electronic annotation

Genes annotated directly (1):
- EPHA2 (EPH receptor A2): involved in, IEA

Further genes annotated to more specific terms (16):
PDE8A ADCY7 PDE4B PDE4D ADCY3 PDE4C ADCY8 ADCY4 ADCY5 ADCY9 ADCY2 PDE8B ADCY10 ADCY1 PDE4A ADCY6
